Organism: Aspergillus nidulans FGSC A4
Source: Gene Ontology annotations
Aspect: molecular function
Evidence codes: IEA electronic annotation

Genes annotated directly: enables, IEA (4):
ANIA_03950, rglA, rglB, rglC

GO term: rhamnogalacturonan endolyase activity
Catalysis of the reaction: H2O + a rhamnogalacturonan type I = [rhamnogalacturonan I oligosaccharide]-alpha-L-rhamnose + 4-deoxy-4,5-unsaturated D-galactopyranosyluronate-[rhamnogalacturonan I oligosaccharide].
Identifier: GO:0102210
Parent terms: is a carbon-oxygen lyase activity, acting on polysaccharides
